# C5orf22

Organism: Homo sapiens
Source: miEAA, NPInter mature

microRNAs (54):
hsa-miR-3121-3p, hsa-miR-1271-3p, hsa-miR-656-3p, hsa-miR-433-3p, hsa-miR-7-2-3p, hsa-miR-2861, hsa-miR-29a-3p, hsa-miR-3163, hsa-miR-190a-5p, hsa-miR-183-3p, hsa-miR-876-5p, hsa-miR-1197, hsa-miR-190b-5p, hsa-miR-96-5p, hsa-miR-487a-3p, hsa-miR-193b-3p, hsa-miR-1296-5p, hsa-miR-216a-3p, hsa-miR-154-3p, hsa-miR-326, hsa-miR-320d, hsa-miR-486-3p, hsa-miR-505-3p, hsa-miR-330-3p, hsa-miR-4255,
hsa-miR-1299, hsa-miR-4429, hsa-miR-668-3p, hsa-miR-182-3p, hsa-miR-370-3p, hsa-miR-3174, hsa-miR-1224-3p, hsa-miR-376b-3p, hsa-miR-3167, hsa-miR-518c-3p, hsa-miR-2117, hsa-miR-187-3p, hsa-miR-1271-5p, hsa-miR-1305, hsa-miR-335-3p, hsa-miR-320a-3p, hsa-miR-493-5p, hsa-miR-369-3p, hsa-miR-4273, hsa-miR-133b, hsa-miR-764, hsa-miR-202-3p, hsa-miR-1283, hsa-miR-320b, hsa-miR-218-1-3p,
hsa-miR-96-3p, hsa-miR-361-3p, hsa-miR-186-3p, hsa-miR-320c
